Organism: Homo sapiens
Source: Rat Genome Database disease ontology annotations
Further genes annotated only to more specific terms: 7360
Evidence codes: EXP inferred from experiment; IAGP association of genotype and phenotype; IEP expression pattern; ISO sequence orthology; ISS sequence or structural similarity; TAS traceable author statement

Genes annotated directly (179):
- ABCB1: ISO from CTD PMID:24502637
- ABCC3 (ATP binding cassette subfamily C member 3): severity, ISO PMID:17855625
- ACE (angiotensin I converting enzyme): EXP from CTD PMID:8642790; IAGP from ClinVar PMID:22095942
- ACKR3: EXP from CTD PMID:22880115
- ACTA2: EXP from CTD PMID:19913069
- ACTN4: IAGP from ClinVar PMID:25741868
- ADNP: IAGP from ClinVar PMID:24531329
- ADRA1B: EXP from CTD PMID:18257748
- ADRB2: ISO PMID:20349426
- AGER (advanced glycosylation end-product specific receptor): ISO PMID:21412218
- AGT (angiotensinogen): EXP from CTD PMID:12414515
- AGTR1: EXP from CTD PMID:15213268; ISO from CTD PMID:9596920
- ALAD: EXP from CTD PMID:23792432
- ALB: EXP from CTD PMID:16316336
- ALOX5AP: IAGP PMID:19288030
- ANKRD11: IAGP from ClinVar PMID:25741868
- ANXA1: EXP from CTD PMID:20484890
- APC (APC regulator of Wnt signaling pathway): EXP from CTD PMID:35362542
- ARID1B: IEP PMID:14633620
- ARSL: IAGP from ClinVar PMID:12567415
- AXL (AXL receptor tyrosine kinase): TAS PMID:15619028
- B2M: EXP from CTD PMID:17303580
- BICC1: IAGP from ClinVar PMID:25741868
- BMP7: ISO PMID:16549155
- C3: IAGP from ClinVar PMID:25741868
- CALB1: EXP from CTD PMID:21258088
- CASP1 (caspase 1): EXP from CTD PMID:22647887
- CASP3: ISO PMID:29257007
- CASP8: ISO PMID:29257007
- CASP9: ISO PMID:29257007
- CCL2: ISO PMID:15882261
- CCL5: ISO PMID:15882261
- CD40LG: treatment, ISO PMID:12969144
- CD46: IAGP from ClinVar PMID:15661753; IAGP from ClinVar PMID:25741868; ISO PMID:17594162
- CD59: EXP from CTD PMID:31618666
- CDH1: EXP from CTD PMID:31697999
- CDKN1A: EXP from CTD PMID:16968891
- CEP290: IAGP from ClinVar PMID:17564967; IAGP from ClinVar PMID:25741868; IAGP PMID:29146704
- CFB: IAGP from ClinVar PMID:19696172; IAGP from ClinVar PMID:25741868
- CFH: IAGP from ClinVar PMID:11158219
- CFHR1 (complement factor H related 1): IAGP from ClinVar PMID:25741868
- CFI (complement factor I): IAGP from ClinVar PMID:25741868
- CFTR: IAGP from ClinVar PMID:25741868
- CLU: EXP from CTD PMID:21258088
- CNNM2: EXP from CTD PMID:23027747
- COL4A1: ISS from MouseDO
- COL4A4: IAGP from ClinVar PMID:12028435; IAGP from ClinVar PMID:1721625; IAGP from ClinVar PMID:24033266
- COL4A5: IAGP from ClinVar PMID:10561141; IAGP from ClinVar PMID:24033266
- COQ8B (coenzyme Q8B): IAGP from ClinVar PMID:25741868
- CSF3: EXP from CTD PMID:19429242
- CST3: EXP from CTD PMID:22525860 | onset, IEP PMID:19291539
- CTF1: EXP from CTD PMID:23335628
- CTLA4: susceptibility, IAGP PMID:22700162
- CTSD: EXP from CTD PMID:15213268
- CYBB: EXP from CTD PMID:20116427
- CYGB: ISO PMID:14647402
- CYP2C8: EXP from CTD PMID:18769365
- CYP3A5: EXP from CTD PMID:18408564
- DGKE: IAGP from ClinVar PMID:25741868
- EBF3: IAGP from ClinVar PMID:28017373
- EDN1: EXP from CTD PMID:10399635
- EGF: EXP from CTD PMID:21865292
- EPO: EXP from CTD PMID:20606417
- F7: IEP PMID:15608477
- FABP4: EXP from CTD PMID:30215792
- FAS: EXP from CTD PMID:38555047
- FGA: EXP from CTD PMID:8097946; IAGP from ClinVar
- FGF2: EXP from CTD PMID:8995747
- G6PD: treatment, ISO PMID:22549094
- GAS6: TAS PMID:15619028
- GATA3: IAGP from ClinVar PMID:11389161
- GATM: EXP from CTD PMID:22061828; ISO PMID:14254587
- GLIS2: EXP from CTD PMID:17618285
- GP1BA: IAGP from ClinVar PMID:18065693
- GSTP1: EXP from CTD PMID:12868187
- HAAO: IAGP from ClinVar PMID:25741868
- HAVCR1: EXP from CTD PMID:19349640 | disease progression, IEP PMID:23547217
- HNF1A: ISO PMID:18443232
- HNF1B: IAGP PMID:16971658; IAGP PMID:17971380
- HOXA11: EXP from CTD PMID:7596412
- HOXD11: EXP from CTD PMID:7596412
- IFT122: EXP from CTD PMID:20493458
- IGF1: EXP from CTD PMID:8825380
- IL17A: EXP from CTD PMID:37815028
- IL1RN: EXP from CTD PMID:9370186
- IL33: EXP from CTD PMID:21949094
- INF2 (inverted formin 2): IAGP from ClinVar PMID:20023659; IAGP from ClinVar PMID:21866090; IAGP from ClinVar PMID:25741868
- INS: ISO from CTD PMID:29211853
- KL: EXP from CTD PMID:23665422
- LAMB2: IAGP from ClinVar PMID:20556798
- LCN2: EXP from CTD PMID:19349640 | disease progression, IEP PMID:23547217
- LDLR: IAGP from ClinVar PMID:10978268; ISO PMID:21795641
- LEPR: EXP from CTD PMID:20567778
- LIPC: resistance, IAGP PMID:16928730 | susceptibility, IAGP PMID:15983323
- LRP2: EXP from CTD PMID:17632512
- MAPK1: IEP PMID:15213271
- MIF: ISO PMID:9158105
- MIOX: EXP from CTD PMID:35100813
- MIR191: EXP from CTD PMID:31775542
- MIR192: EXP from CTD PMID:24880025
- MIR21: EXP from CTD PMID:23469132
- MIR29A: EXP from CTD PMID:30642005
- MIR30D: EXP from CTD PMID:31697999
- MIR30E: EXP from CTD PMID:31697999
- MKI67: ISO PMID:22017545
- MLXIPL: ISO PMID:28851937
- MMP9 (matrix metallopeptidase 9): ISO PMID:17392157
- MPO: EXP from CTD PMID:19913069
- MT1A: ISO PMID:16226777
- MT4: EXP from CTD PMID:19921116
- MTHFR: EXP from CTD PMID:18551038
- MXI1 (MAX interactor 1, dimerization protein): EXP from CTD PMID:23316056
- MYH9: IAGP from ClinVar PMID:24033266; IAGP from ClinVar PMID:25741868
- MYO1E (myosin IE): IAGP from ClinVar PMID:21756023; IAGP from ClinVar PMID:25741868
- NEK8 (NIMA related kinase 8): EXP from CTD PMID:18199800
- NFATC1: treatment, ISO PMID:23535151
- NFE2L2: EXP from CTD PMID:20605904
- NLRP3: IAGP from ClinVar PMID:11687797; IAGP from ClinVar PMID:24033266
- NOS2: EXP from CTD PMID:18441258
- NPHP1: IAGP from ClinVar PMID:25741868
- NPHP4: IAGP from ClinVar PMID:12205563; IAGP from ClinVar PMID:22773737; IAGP from ClinVar PMID:25741868
- NPHS1: EXP from CTD PMID:12012391
- NPHS2: IAGP from ClinVar PMID:15954915
- NPR1: EXP from CTD PMID:20881240
- NQO1: EXP from CTD PMID:21613233
- NR4A1: EXP from CTD PMID:24722447
- NSD2: IAGP from ClinVar PMID:23823660
- PARP1: EXP from CTD PMID:20561897
- PCSK5: EXP from CTD PMID:18519639
- PLCE1: IAGP from ClinVar PMID:20591883; IAGP from ClinVar PMID:25741868
- POMC: EXP from CTD PMID:6143199
- PPARA: EXP from CTD PMID:16316343
- PPP3CA: ISO PMID:27009276
- PTGS2: EXP from CTD PMID:19643929
- PYCARD (PYD and CARD domain containing): EXP from CTD PMID:22647887
- RAMP2: ISO PMID:10733909
- RASAL1: EXP from CTD PMID:23665422
- RBP4: EXP from CTD PMID:22061828
- RELB (RELB proto-oncogene, NF-kB subunit): ISO PMID:22017545
- REN: EXP from CTD PMID:12414515; IAGP from ClinVar
- RGN: EXP from CTD PMID:18805471
- RPGRIP1L: EXP from CTD PMID:17558407; IAGP from ClinVar PMID:18414213; IAGP from ClinVar PMID:25741868
- RRM2B: EXP from CTD PMID:19138848
- SDCCAG8: IAGP from ClinVar PMID:25741868
- SIX2: EXP from CTD PMID:18570229
- SLC12A3: EXP from CTD PMID:21865292
- SLC22A2: EXP from CTD PMID:22525860
- SLC47A1 (solute carrier family 47 member 1): EXP from CTD PMID:24001450
- SLC7A9: EXP from CTD PMID:21572414
- SMARCAL1: IAGP from ClinVar PMID:25741868
- SMPD1: EXP from CTD PMID:26980705
- SOD2: EXP from CTD PMID:19917352
- SPARC: EXP from CTD PMID:12660331
- SPP1 (secreted phosphoprotein 1): EXP from CTD PMID:27026710
- SREBF1: ISO PMID:15944339
- SREBF2: ISO PMID:15944339
- SV2B: EXP from CTD PMID:16943307
- TAPT1: IAGP from ClinVar PMID:25741868
- TERT: EXP from CTD PMID:16968891
- TFAP2A: EXP from CTD PMID:19685247
- TFF3 (trefoil factor 3): EXP from CTD PMID:24863737
- TGFB1: EXP from CTD PMID:11682445
- TGFBI: ISO PMID:16308546
- TGFBR1: ISO PMID:18198643
- TGFBR2: ISO PMID:16980036
- THG1L: EXP from CTD PMID:21784897
- TMCO1: IAGP from ClinVar PMID:20018682
- TMEM67: IAGP from ClinVar PMID:17160906; IAGP from ClinVar PMID:18414213
- TNF: IEP PMID:14613268
- TNFRSF1A (TNF receptor superfamily member 1A): IEP PMID:14613268
- TRPC6 (transient receptor potential cation channel subfamily C member 6): IAGP from ClinVar PMID:25741868 | treatment, ISO PMID:23535151
- TTC21B: EXP from CTD PMID:21258341
- UMOD: EXP from CTD PMID:19430482; IAGP from ClinVar PMID:25741868; ISS from MouseDO
- VIM: EXP from CTD PMID:31697999
- VPS33B: IAGP PMID:15052268
- WNK1: EXP from CTD PMID:21865292
- WNT4: EXP from CTD PMID:11832423
- WT1: IAGP from ClinVar PMID:1302008; IAGP from ClinVar PMID:25741868
- XYLT1: ISO PMID:18095597

Genes annotated directly: IAGP from ClinVar (4):
- PUF60 (poly(U) binding splicing factor 60)
- SIN3A (SIN3 transcription regulator family member A)
- RMND1 (required for meiotic nuclear division 1 homolog)
- EXOC3L2 (exocyst complex component 3 like 2)

Disease: kidney disease
A urinary system disease that is located in the kidney.
Identifier: DOID:557
Synonyms: impaired renal function disease; kidney diseases; KIDNEY DISORDER; KIDNEY DYSFUNCTION; nephropathy; renal disease
Parent terms: is a urinary system disease
Child terms with annotated genes: polyomavirus-associated nephropathy (1); renal fibrosis (177); autosomal dominant tubulointerstitial kidney disease (11); glycogen storage disease X (1); obstructive nephropathy (3); brain malformation renal syndrome (1); renal hypoplasia (38); congenital anomalies of the kidney and urinary tract (52); multinucleated neurons, anhydramnios, renal dysplasia, cerebellar hypoplasia and hydranencephaly (1); kidney cortex disease (1); hypophosphatemic nephrolithiasis/osteoporosis (3); immunoglobulin light chain amyloidosis (3); autoimmune interstitial lung, joint, and kidney disease (2); neurodevelopmental disorder with microcephaly, cataracts, and renal abnormalities (1); Joubert syndrome 5 (1); Joubert syndrome 6 (2); Joubert syndrome 9 (4); renal hypertension (87); kidney failure (611); nephritis (426); hydronephrosis (103); Hantavirus hemorrhagic fever with renal syndrome (11); nephrosclerosis (22); granulomatosis with polyangiitis (12); nephrogenic diabetes insipidus (14); secondary hyperparathyroidism of renal origin (1); nephrocalcinosis (41); renal osteodystrophy (2); renal agenesis (29); renal artery disease (5); pyelitis (23); renal artery obstruction (3); cystic kidney disease (244); anuria (6); renal tubular transport disease (105); proteinuria (342); nephrolithiasis (61); Glomerular Diseases (378); Bifid Nose with or without Anorectal and Renal Anomalies (1); NEUROOCULORENAL SYNDROME (1); Diabetic Nephropathies (290); Kidney Neoplasms (6760); NEURODEVELOPMENTAL-CRANIOFACIAL SYNDROME WITH VARIABLE RENAL AND CARDIAC ABNORMALITIES (2); BILIARY, RENAL, NEUROLOGIC, AND SKELETAL SYNDROME (1); Radiation Nephropathy (3); Epidermolysis Bullosa Simplex 7, with Nephropathy and Deafness (1); Hyperoxaluria (21); Complement Factor H Deficiency (1); Renal Ischemia (3); Webb-Dattani Syndrome (1); Renal Tubular Dysgenesis (4); nephrotoxicity (22); Lymphedema-Distichiasis Syndrome with Renal Disease and Diabetes Mellitus (1); 46,XX Sex Reversal with Dysgenesis of Kidneys, Adrenals, and Lungs (1); Lipoprotein Glomerulopathy (1); AIDS-Associated Nephropathy (8); Zellweger syndrome (31); diabetes insipidus (45); renal tuberculosis (1); Goodpasture syndrome (53)
